GCA
Homo sapiens, miEAA, miRTarBase mature

microRNAs (2):
hsa-miR-193b-3p, hsa-miR-124-3p
